Acute Confusional Senile Dementia
Homo sapiens, DisGeNET, all sources

UMLS: C0546126
Class: Mental or Behavioral Dysfunction

Score 0.3 or more (99):
A2M ACHE ADAM10 AMFR BIN1 APOC1 APOE APP ATP5F1A BAX BCHE BCL2 BDNF CALM1 CASP3 CD33 CHRNA7 CHRNB2 CLU TPP1 CR1 CRH CST3 CYP2D6 ACE
DHCR24 DPYSL2 EIF2S1 ENO1 EPHA1 ESR1 F2 GSK3B HFE HLA-DRB5 HMOX1 IDE IGF1 IGF1R IGF2 IGF2R IL1B INS INPP5D INSR LEP MAOB MAPT MPO MTHFR
NOS3 NPY PLAU PLCG2 PPARG PRNP RELN PSEN1 PSEN2 PYY NECTIN2 SLC2A4 SOD2 TF TFAM TNF TPI1 VEGFA VSNL1 SLC30A4 PICALM ADAMTS1 ABCA7 TOMM40 PGRMC1
CYP46A1 ARC NCSTN CD2AP BACE1 GAPDHS PCDH11X ABI3 MS4A4A WWOX TREM2 SLC30A6 CASS4 IQCK MIR100 MIR146A MIR296 MIR375 MIR505 MIR766 MIR708 SNAR-I MIR3622B MIR4467
